Rhodanese-like
Homo sapiens, Enrichr library Pfam InterPro Domains

Set type: genes whose proteins contain a domain or belong to a family
Resource: ftp://ftp.ebi.ac.uk/pub/databases/interpro/

Genes (20):
CDC25A, CDC25B, CDC25C, CEP41, DUSP1, DUSP10, DUSP16, DUSP2, DUSP4, DUSP5, DUSP6, DUSP7, HCG_20857, IPR001763, MOCS3, MPST, TBCK, TST, TSTD2, USP8
